GO term: uroporphyrinogen III biosynthetic process
Species: Saccharomyces cerevisiae S288C
Database: Gene Ontology annotations
Description: The chemical reactions and pathways resulting in the formation of uroporphyrinogen III.
Identifier: GO:0006780
Synonyms: uroporphyrinogen III anabolism; uroporphyrinogen III biosynthesis; uroporphyrinogen III formation; uroporphyrinogen III synthesis
Parent terms: is a porphyrin-containing compound biosynthetic process; is a carboxylic acid biosynthetic process; is a uroporphyrinogen III metabolic process
Aspect: biological process
Evidence codes: IBA biological aspect of ancestor

Genes annotated directly (1):
- HEM4 (uroporphyrinogen-III synthase HEM4): involved in, IBA
